DMRTA1 (DMRT like family A1)
Homo sapiens, ChEA3 tissue library, lung

Content: genes co-expressed with the factor in samples of this tissue

Co-expressed genes (300):
RPL19P21, CDH9, TOM1L1, RP5-1073F15.1, RP11-391L3.5, MEIG1, ATP5F1AP1, RP11-304F15.5, BNIP3P3, RP13-444K19.1, GNG10P1, AADACP1, MTND4P32, RP11-417L14.1, RP11-302F12.2, ELL3, RP11-357K9.2, RP11-402P6.13, BNIP3P4, RP11-178C3.1, RP11-296A16.1, RP11-259F16.3, CIART, NOXRED1, AP000351.13,
RP11-570P14.1, KB-1125A3.13, RP11-801G16.2, ATG4AP1, TEX29, UBE2V1P9, NME1, PCDHB18P, OR2W6P, HMGB3P6, NCOR1P3, TMEM92, MTND4P20, USP9YP21, RP11-471B18.1, HMGB1P21, BZW2, BNIP3P7, RPL12P14, HMGN2P7, KRT8P3, BUD31, GDAP1, SPDYE7P, MRPL15,
NLRP4, TRMT5, PDCD5, CDK7, SLC22A7, RP11-240B13.2, NAT9, RPL24P7, NDUFB6, NR2C2AP, CYP1D1P, AC068533.7, RP11-561N12.1, ATP5MC1, NHP2, MRPL50, EIF4E2P2, GGH, SNRPC, RP11-646D13.1, BUD23, AC008694.3, TGM6, MRPL11, TASP1,
DUSP8P1, HAUS7, RIOX2, NUP62CL, AJ239321.3, SNX18P12, GSTA10P, NF1P7, DUSP8P2, BTF3P11, OR52E3P, PRSS3, TNRC18P3, PROP1, RP11-290L1.6, PPP1R9A, RP11-585F1.6, RP11-1223D19.5, KLHL4, LLNLF-136C3.1, DPPA5, SLC25A6P1, RP1-142F18.2, MED15P6, RP11-624L12.1,
RP11-191L9.5, HNF1B, GPR45, REXO1L8P, RPS20P33, FUNDC1, U40455.1, OR4G11P, TLCD4-RWDD3, TIMM8A, VN1R87P, PSMA6P1, NDUFB7, RP11-62H7.3, LSM5, DUX4L9, SAAL1, HSBP1L1, AC019178.3, PRMT3, CHAC2, MTND1P32, CYCS, NIFK, PTRH2,
GS1-124K5.7, PCDH8P1, CTD-2312P21.1, NUDT1, POU3F3, PPIAP24, RLIMP2, TIMCC, RP11-852E15.1, ACTR3BP6, RP5-837O21.2, TRMT44, ASAH2, GRPEL1, RP11-525E9.1, THAP12P6, MKKS, TMEM252, RP11-119H12.5, DTYMK, PSPHP1, XAGE1A, RP11-79P5.3, PRAMEF33, C11orf98,
RP11-322L17.1, PSPH, RPL36AP41, CH507-42P11.2, HINT2, COA3, GARIN1B, RPA3, MRPL3, POU4F2, PDHA1, RPL26L1, CDK2AP2P1, KRTAP2-1, RP11-54D18.2, CTD-2320J21.1, NOP16, AC087350.1, PHB1, RP11-208G20.2, NDUFB9, RP3-425C14.6, RPP40, GGCT, PTPN20CP,
SNRPD2, HNRNPA1P53, HMGN2P30, SH2D7, GCAT, UQCC3, SLC67A1-AS, AL590763.16, KRT18P23, GABRA1, PRODH2, B9D1, EBNA1BP2, SLC25A13, MRPL19, LAGE3, SLIRP, NEDD8, ZNF77, TFPT, UQCRQ, TH, MKRN6P, SPATA31D1, UPP2,
RBMX2, PSMA2, AC007229.3, PLEKHG7, GALE, XRCC4, NKX2-8, RP11-296P7.4, RP11-33A14.3, KLHL41, RP5-862P8.2, PCOTH, AP005901.1, MRPS7, DDX52, EPHA6, FDX2, PLEKHA8, RS1, RP11-812I20.2, PLS1, GULP1, C19orf33, MRPL21, UQCC2,
TAS2R15P, MICD, ZNF706, RP4-785G19.2, ITIH1, AC002056.3, CCDC179, MRPS24, LIPE, PALS2, PMS2P10, SLC39A5, RP11-333A23.2, PTTG1, RAN, SPR, RP1-89D4.1, XAGE1B, EIF3M, AC092664.1, POLR1F, MRPL51, CENPS-CORT, ANKRD20A9P, PPIL1,
HSPD1P11, DCAF13P3, ZNF69, EIF2S2, AC026369.1, MPHOSPH6, AC060834.2, VWDE, DUS2, RP11-265B8.5, ALG1L7P, POLD2, XTBD1, SAMD15, FAHD1, GAD1, RPL23AP6, ATPSCKMT, MRPL35, METTL5, SIVA1, FAUP1, RP11-270C12.3, RPL23AP94, PPIAP21,
MRPL27, BOLA3, HNF4G, MEIOSIN, GCSHP5, RP4-791K14.2, ZIC2, NAA20, CD163L1, ONECUT2, RP11-438P9.1, TRDN, MRPL13, KRABD1, GAPDHP52, HNRNPA1P5, GOLT1A, LHFPL3, RP11-15K19.2, PAK1IP1, IGSF5, MRPL58, ICA1, RPL7P6, MRPS26
